GO term: negative regulation of stress-activated MAPK cascade
Species: Drosophila melanogaster
Database: Gene Ontology annotations
Description: Any process that stops, prevents, or reduces the frequency, rate or extent of signal transduction mediated by the stress-activated MAPK cascade.
Identifier: GO:0032873
Synonyms: down regulation of stress-activated MAPK cascade; down-regulation of stress-activated MAPK cascade; downregulation of stress-activated MAPK cascade; negative regulation of p38 MAPK signaling; negative regulation of p38 MAPK signalling; negative regulation of stress-activated MAPK signaling pathway
Parent terms: is a regulation of stress-activated MAPK cascade; is a negative regulation of MAPK cascade; is a negative regulation of stress-activated protein kinase signaling cascade
Regulates: negatively regulates stress-activated MAPK cascade
Aspect: biological process
Evidence codes: IBA biological aspect of ancestor; IGI genetic interaction

Genes annotated directly (2):
- Nil (Nilkantha): involved in, IBA
- alph (alphabet): involved in, IGI with hep PMID:19064708; IGI with slpr PMID:19064708; IGI with lic PMID:19064708; IBA
